PSMC2
Homo sapiens, Harmonizome dataset NURSA Protein-Protein Interactions

proteasome (prosome, macropain) 26S subunit, ATPase, 2. The 26S proteasome is a multicatalytic proteinase complex with a highly ordered structure composed of 2 complexes, a 20S core and a 19S regulator. The 20S core is composed of 4 rings of 28 non-identical subunits; 2 rings are composed of 7 alpha subunits and 2 rings are composed of 7 beta subunits. The 19S regulator is composed of a base, which contains 6 ATPase subunits and 2 non-ATPase subunits, and a lid, which contains up to 10 non-ATPase subunits. Proteasomes are distributed throughout eukaryotic cells at a high concentration and cleave peptides in an ATP/ubiquitin-dependent process in a non-lysosomal pathway. An essential function of a modified proteasome, the immunoproteasome, is the processing of class I MHC peptides. This gene encodes one of the ATPase subunits, a member of the triple-A family of ATPases which have a chaperone-like activity. This subunit has been shown to interact with several of the basal transcription factors so, in addition to participation in proteasome functions, this subunit may participate in the regulation of transcription. This subunit may also compete with PSMC3 for binding to the HIV tat protein to regulate the interaction between the viral protein and the transcription complex. Alternative splicing results in multiple transcript variants encoding distinct isoforms. [provided by RefSeq, Mar 2011] (NCBI Entrez Gene Database, 5701)

Link: http://www.ncbi.nlm.nih.gov/gene/5701
Set type: interacting protein
Association: protein-protein associations by co-occurrence of proteins in complexes recovered using IP-MS
Measurement: protein complex by immuno-precipitation followed by mass spectrometry

Genes (6):
PSMC5, PSMD3, PSMD1, PSMD11, PSMD2, PSMC1
